# Hephl1

Organism: Mus musculus
Source: miEAA, miRTarBase mature

microRNAs (2):
mmu-miR-141-3p, mmu-miR-200a-3p
